Organism: Saccharomyces cerevisiae S288C
Source: Gene Ontology annotations
Aspect: molecular function
Evidence codes: IBA biological aspect of ancestor; IC inferred by curator; IDA direct assay; IEA electronic annotation; IMP mutant phenotype; NAS non-traceable author statement

Genes annotated directly (8):
- HOT1 (Hot1p): enables, IDA PMID:12743037; IMP PMID:12743037
- TAF1 (histone acetyltransferase): enables, IEA; IBA
- TAF13 (Taf13p): contributes to, IC
- TAF14 (TATA-binding protein-associated factor TAF14): enables, IDA PMID:14749386
- TAF6 (TATA-binding protein-associated factor TAF6): contributes to, IBA | enables, IEA
- TAF7 (TATA-binding protein-associated factor TAF7): contributes to, IC; IBA
- TAF8 (Taf8p): contributes to, IC PMID:15448131
- TFB4 (TFIIH/NER complex subunit TFB4): contributes to, IC PMID:19818408 | enables, IBA

Genes annotated directly: contributes to, IBA (6):
- TAF9 (chromatin modification protein)
- TAF10 (Taf10p)
- TAF2
- TAF11 (TATA-binding protein-associated factor TAF11)
- TAF4 (Taf4p)
- TAF5 (chromatin modification protein)

Genes annotated directly: enables, IBA (9):
TFG1 SPT15 BUR6 TFB2 SUA7 SSL1 TFA2 NCB2 TOA2

Complexes and other annotated entities (1):
- General transcription factor TFIIF complex: enables, NAS PMID:27193681

GO term: RNA polymerase II general transcription initiation factor activity
A general transcription initiation factor activity that contributes to transcription start site selection and transcription initiation of genes transcribed by RNA polymerase II. The general transcription factors for RNA polymerase II include TFIIB, TFIID, TFIIE, TFIIF, TFIIH and TATA-binding protein (TBP). In most species, RNA polymerase II transcribes all messenger RNAs (mRNAs), most untranslated regulatory RNAs, the majority of the snoRNAs, four of the five snRNAs (U1, U2, U4, and U5), and other small noncoding RNAs. For some small RNAs there is variability between species as to whether it is transcribed by RNA polymerase II or RNA polymerase III. However there are also rare exceptions, such as Trypanosoma brucei, where RNA polymerase I transcribes certain mRNAs in addition to its normal role in rRNA transcription.
Identifier: GO:0016251
Synonyms: basal RNA polymerase II transcription factor activity; general RNA polymerase II transcription factor activity; GTF2 activity
Parent terms: is a general transcription initiation factor activity
